# Myeloid Leukemia, Accelerated Phase

Organism: Homo sapiens
Source: Rat Genome Database disease ontology annotations
Evidence codes: EXP inferred from experiment; IEP expression pattern

The phase of chronic myeloid leukemia following the chronic phase (LEUKEMIA, MYELOID, CHRONIC-PHASE), where there are increased systemic symptoms, worsening cytopenias, and refractory LEUKOCYTOSIS.

Genes annotated directly (2):
- BMI1 (BMI1 proto-oncogene, polycomb ring finger): EXP from CTD PMID:24571310
- MIR150 (microRNA 150): IEP PMID:21501493

Identifier: DOID:9001865
Synonyms: Leukemia, Myelogenous, Aggressive Phase; Leukemia, Myeloid, Aggressive-Phase; Myelogenous Leukemia, Chronic, Aggressive Phase; Myeloid Leukemia, Chronic, Accelerated Phase; Myeloid Leukemia, Chronic, Aggressive Phase
Parent terms: is a chronic myeloid leukemia
